Dendritic cells, Multiple tissues
Mus musculus, singleCellBase

Subtypes: CLEC9A+XCR1+cDC1; T-bet+CD11b+SIRPa+cDC2; T-bet-CD11b+SIRPa+cDC2
Papers: Transcriptional Basis of Mouse and Human Dendritic Cell Heterogeneity | Generation of a p16 Reporter Mouse and Its Use to Characterize and Target p16 high Cells In Vivo
Tissue: Multiple tissues

Markers, PMID 31668803 (6):
- Cd8a (CD8 subunit alpha)
- Itgax (integrin alpha X)
- Xcr1 (chemokine (C motif) receptor 1)
- Irf8 (interferon regulatory factor 8)
- MhcII
- Clec9a (C-type lectin domain family 9, member a)

Markers, PMID 31668803 (4):
Itgax, MhcII, Dtx1, Esam

Markers, PMID 31668803 (11):
- Cd14 (CD14 antigen)
- Cd209a (CD209a antigen)
- Clec10a (C-type lectin domain family 10, member A)
- Clec12a (C-type lectin domain family 12, member a)
- Cx3cr1 (C-X3-C motif chemokine receptor 1)
- Il1a (interleukin 1 alpha)
- Itgax (integrin alpha X)
- Klrk1 (killer cell lectin-like receptor subfamily K, member 1)
- Mgl2 (macrophage galactose N-acetyl-galactosamine specific lectin 2)
- MhcII
- P2rx7 (purinergic receptor P2X, ligand-gated ion channel, 7)

Markers, PMID 32949498 (9):
- Alox5ap (arachidonate 5-lipoxygenase activating protein)
- Cd74 (CD74 antigen (invariant polypeptide of major histocompatibility complex, class II antigen-associated))
- Coro1a (coronin, actin binding protein 1A)
- Gm2a (GM2 ganglioside activator protein)
- Laptm5 (lysosomal-associated protein transmembrane 5)
- Lsp1 (lymphocyte specific 1)
- Sh3bgrl3 (SH3 domain binding glutamic acid-rich protein-like 3)
- Spi1 (Spi-1 proto-oncogene)
- Syngr2 (synaptogyrin 2)
